Organism: Mus musculus
Source: Mouse Genome Informatics, Mammalian Phenotype annotations of single-gene genotypes

Genes whose perturbation gives this phenotype (3):
- Espn (espin): Espn<je>/Espn<je> PMID:6871029
- Ildr1 (immunoglobulin-like domain containing receptor 1): Ildr1<tm1(KOMP)Wtsi>/Ildr1<tm1(KOMP)Wtsi> PMID:25217574; Ildr1<Gt(D178D03)Wrst>/Ildr1<Gt(D178D03)Wrst> PMID:25217574
- Tyrp1 (tyrosinase-related protein 1): Tyrp1<B-lt>/Tyrp1<B-lt> PMID:8248019

Further genes annotated to more specific terms (21):
- Atp6v0a4 (ATPase, H+ transporting, lysosomal V0 subunit A4)
- Atp6v1b1 (ATPase, H+ transporting, lysosomal V1 subunit B1)
- Cachd1 (cache domain containing 1)
- Cldn11 (claudin 11)
- Fbxo11 (F-box protein 11)
- Fgfr1 (fibroblast growth factor receptor 1)
- Foxi1 (forkhead box I1)
- Gjb6 (gap junction protein, beta 6)
- Grid1 (glutamate receptor, ionotropic, delta 1)
- Hgf (hepatocyte growth factor)
- Kcnj10 (potassium inwardly-rectifying channel, subfamily J, member 10)
- Kit (Kit proto-oncogene receptor tyrosine kinase)
- Pou1f1 (POU domain, class 1, transcription factor 1)
- Pou3f4 (POU domain, class 3, transcription factor 4)
- S1pr2 (sphingosine-1-phosphate receptor 2)
- Scarb2 (scavenger receptor class B, member 2)
- Slc12a6 (solute carrier family 12, member 6)
- Slc26a4 (solute carrier family 26, member 4)
- Slc4a11 (solute carrier family 4, sodium bicarbonate transporter-like, member 11)
- Usp53 (ubiquitin specific peptidase 53)
- Wfs1 (wolframin ER transmembrane glycoprotein)

Phenotype: abnormal endocochlear potential
any alterations in the electrical potential difference (+80 - 100 mV) between the endolymphatic and perilymphatic compartments of the cochlea; this potential is generated by the stria vascularis
Identifier: MP:0002630
Synonyms: abnormal endolymphatic potential; abnormal EP
Parent terms: is a abnormal hearing electrophysiology; is a abnormal cochlear endolymph physiology
Child terms with annotated genes: absent endocochlear potential (7); decreased endocochlear potential (18); abnormal cochlear endolymph ionic homeostasis (5)
